Organism: Homo sapiens
Source: GenCC gene-disease validity submissions

Genes (1):
- ACTL9 (actin like 9): strong (autosomal recessive, Labcorp Genetics (formerly Invitae)) PMID:33626338; strong (autosomal recessive, PanelApp Australia) PMID:33626338

Disease: spermatogenic failure 53
Identifier: MONDO:0030989
